GO term: ERBB2-EGFR signaling pathway
Species: Canis lupus familiaris
Database: Gene Ontology annotations
Description: The series of molecular signals initiated by binding of a ligand to an epidermal growth factor receptor (EGFR/ERBB1) on the surface of a cell, followed by transmission of the signal by a heterodimeric complex of ERBB2 and EGFR. ERBB2, which does not bind any known ligand, is activated through formation of a heterodimer with another ligand-activated ERBB family member such as EGFR.
Identifier: GO:0038134
Synonyms: EGFR-HER2 signaling pathway; ERBB2-EGFR signalling pathway
Parent terms: is a epidermal growth factor receptor signaling pathway; is a ERBB2 signaling pathway
Aspect: biological process
Evidence codes: IEA electronic annotation

Genes annotated directly: involved in, IEA (4):
- EGFR (epidermal growth factor receptor)
- EREG (epiregulin)
- HBEGF (heparin binding EGF like growth factor)
- EGF (epidermal growth factor)
